Notoryctes typhlops: curated Gene Ontology annotations
Source: UniProt-GOA
Evidence codes: ISS sequence or structural similarity

NADH dehydrogenase (ubiquinone) activity (molecular function, GO:0008137)
- MT-ND4L (NADH-ubiquinone oxidoreductase chain 4L): enables, ISS

mitochondrial inner membrane (cellular component, GO:0005743)
- MT-ND4L: located in, ISS
- MT-CYB (Cytochrome b): located in, ISS

respiratory chain complex I (cellular component, GO:0045271)
- MT-ND4L: part of, ISS
